Disease: autosomal recessive spinocerebellar ataxia 13
Species: Homo sapiens
Database: Alliance of Genome Resources disease annotations
Description: An autosomal recessive cerebellar ataxia that is characterized by delayed psychomotor development beginning in infancy and that has material basis in homozygous mutation in the GRM1 gene on chromosome 6q24.
Identifier: DOID:0080062
Synonyms: SCAR13
Parent terms: is a autosomal recessive cerebellar ataxia
Evidence codes: IAGP association of genotype and phenotype; IEA electronic annotation

Associated genes (1):
- GRM1 (glutamate metabotropic receptor 1): implicated via orthology, IEA based on Grm1 (Mmu) | implicated, IAGP
